Knee Dislocation
Homo sapiens, Rat Genome Database disease ontology annotations

Slippage of the FEMUR off the TIBIA.

Identifier: DOID:9004979
Synonyms: Knee Dislocations
Parent terms: is a Joint Dislocations; is a Knee Injuries
Evidence codes: IAGP association of genotype and phenotype

Genes annotated directly (6):
- COL1A2 (collagen type I alpha 2 chain): IAGP from ClinVar PMID:17078022
- ECEL1 (endothelin converting enzyme like 1): IAGP from ClinVar PMID:25741868
- FLNB (filamin B): IAGP from ClinVar; IAGP from ClinVar PMID:16752402; IAGP from ClinVar PMID:25741868
- PIEZO2 (piezo type mechanosensitive ion channel component 2): IAGP from ClinVar PMID:28492532
- TNXB (tenascin XB): IAGP from ClinVar PMID:25741868
- VPS13B (vacuolar protein sorting 13 homolog B): IAGP from ClinVar
